# protein phosphatase activator activity

Organism: Homo sapiens
Source: miEAA, miRPathDB GO Molecular function mature

microRNAs (6):
hsa-let-7c-3p, hsa-miR-1276, hsa-miR-196b-5p, hsa-miR-3184-5p, hsa-miR-3680-3p, hsa-miR-6165
